Relations of Homo sapiens TEX26 in MSigDB transcription factor motif sets, through Pathway Commons

TEX26 has its expression controlled by CUX1; MSX1.